Set: BxPC-3
Species: Homo sapiens
Database: Harmonizome dataset GDSC Cell Line Gene Expression Profiles
Description: Human pancreatic adenocarcinoma cell line, established from a 61 year old human female. (BRENDA Tissue and Enzyme Source Ontology, BTO_0001861)
Set type: cell line
Association: gene-cell line associations by differential expression of gene across cell lines
Measurement: gene expression by microarray

High expression (183):
PLEKHA1, ABO, PER2, PPP1R12B, CEACAM7, EGR3, ITPKC, EFCAB14, NR4A1, EGR4, RALGDS, ERF, GDPD2, TMEM45A, MMP28, DUOX2, ZFP36, MPZL2, CTNND1, MSMB, CLCA4, VPS13D, GJB3, SPRR1A, FOSB,
SPINK5, PTGS2, SPTLC1, CYP2J2, HECA, SMG1, HBEGF, VPS37B, GPR20, PDZD2, PATJ, CP, SERTAD3, EFHD2, WWP1, AQP3, TINF2, UPK3B, MAP3K5, RUFY2, WFDC2, TNNI2, FGFR3, RNF39, BAG3,
MAP3K6, BCL10, NAB1, KLF10, SPRR2C, SERPINB3, ADH7, ZNF211, ZC3H12A, BLCAP, EGLN3, MAP3K8, TTC17, RASSF3, TSPAN6, TNNT3, EPPK1, BAG1, JUNB, IGSF1, SCGB1A1, PPP1R13B, CCNL1, EDEM1, DUSP5,
SPRR3, ALS2CL, LDLR, TFF2, IL20RA, IFNGR1, TLR5, INPP1, FZD6, GLTP, ANK3, FMO3, PKN2, KLK11, MTMR11, SLC25A24, CDC42EP4, ZDHHC7, NOL3, FLG, SIK1, DHRS9, FRY, DPP8, KRT4,
SCAF11, DGKA, PLLP, RNF19B, SLC22A13, TMEM87A, CDC14B, ARHGAP32, ATRN, SMURF1, DSC3, MECOM, SUN1, PADI3, DHRS1, ETS2, SOWAHC, STXBP3, MPPED2, KCNG2, SERPINB4, PER1, TEX11, ZNF750, NCK1,
NR4A3, NR4A2, KRT13, STK38L, LPAR6, NECTIN2, C9, TNFRSF21, RXRA, ACTN4, GATA6, BCL3, BCAM, LPCAT4, COL4A5, PTPRU, LYPD3, WNT4, MEF2A, SLC1A3, BHLHE40, PHF20L1, DIAPH2-AS1, SELENOW, CELSR1,
PRKAB1, LY6D, VASP, SRCAP, MUC4, EPHA2, RAPGEFL1, STARD5, NIPBL, ANKRD10, MTMR1, SSH3, MMP12, EGR2, PLK3, KRT5, DKK4, XIAP, IL1RN, MARF1, FMR1, TGM1, CEACAM5, KIAA0513, AGL,
SPEN, ZMYM6, PTGER4, CLSTN1, SMAD5, CYP4B1, BCAT2, NFKB1

Low expression (240):
USP47, SMAD4, ACP1, YWHAQ, SAP30BP, ACAT1, PLEKHJ1, LSS, ME2, NAT9, EDNRB, RFNG, HPCAL1, EIF5A2, BNIP1, MAP2K4, ASCC1, PSAP, ACLY, EIPR1, ZNF74, ZNF768, SELL, ADGRL1, SLC38A12,
EIF2B4, SNF8, CEP43, BNIP3, CDO1, MEX3C, E2F6, CYFIP2, DOC2A, RIF1, SLC25A30, PPM1G, TSLIG3A, PPID, MFNG, DNA2, ZKSCAN3, AVPR2, RNASEH1, SLC1A4, AIMP2, EGF, ACTR1A, SNRPG, ITGB1BP1,
TRIM46, PHB1, LPIN1, ADGRB3, CCT3, TUBB, ERP29, LARGE1, SLC5A6, PSMC5, CCT7, LAMB2, F9, PSMD14, PSG9, TTC13, ASB4, RCAN1, PES1, KIR3DX1, LSM3, ATIC, SNRPC, CCR9, IL22,
SCG5, CD81, HAX1, DCHS1, CHRNA6, EFNB3, SERGEF, TACO1, MMP16, TLL2, CCDC22, SERPINA1, MYBL2, GARS1, MRPL28, POLR2F, H3C4, TUBG1, VSIG4, TNFRSF17, PREB, ARSB, STX18, MRPS18B, BYSL,
CHCHD3, LPCAT1, HTT, ASPSCR1, GPKOW, TUSC3, PDIA6, TMOD2, NME1, PSMD4, HSD17B10, HOXD3, SRP19, DCT, FGL2, DDX39A, ATF6B, H4C8, RNF144A, MRPL12, FARSA, GK3, CCT8, CHN1, AHSA1,
SYP, LONP1, NOL7, SCGB1D1, AARS1, SLC29A1, EIF2B3, ITGA2B, FMOD, SLC2A4, EPC1, MSTO1, ODAD2, RANGAP1, USP18, APOH, DOK5, ATP7B, KCNH2, SLIT1, SLC25A14, COL11A2, BMP15, PUM3, AGTR1,
CD200, LYRM4, TRAPPC12, POLR2D, ZNF232, SUMO1, SLC3A1, CDC25A, DLGAP1, CLPP, MASP2, BANP, EPRS1, PLCH1, CHRNA4, PKN1, BIRC7, MPO, ASNSD1, NFU1, TBCA, ID2, THADA, RUNX3, MPZ,
PHLPP2, ADAMDEC1, TMEM177, RSAD1, DRD5, NELFE, MRPL58, COL2A1, MKS1, MGC2889, SUPT3H, LRRC20, CAMKV, SIRT4, CHML, WRAP53, KRT33B, SKIC2, LRRC59, SLC24A2, PSMD3, HARS1, SLC6A5, GMPPA, APLP1,
MRPL41, SAR1B, USP32, CCDC40, MTHFD2, KLHL9, ZFP37, CCDC86, ECSIT, LMNB2, TFR2, GGA1, NPM3, ADAM17, CRELD2, SNAP25, NUS1P3, HDGFL3, EIF3G, MYH10, IFT20, DCLRE1B, HLA-DRB1, HTRA2, TUBA1A,
IFIT2, H2BC8, ZEB1, AP1S2, TXNRD1, GPS1, PPIA, CDC6, PREPL, IL19, HKDC1, PIP5K1B, WDR4, STC2, CCL7
